Organism: Arabidopsis thaliana
Source: AGRIS AtRegNet (part 1 of 5)

DAP-seq targets, PMID 27203113 (13790):
AT2G31240, AT5G18407, AT2G36350, FEZ, ETT, AT2G14380, AT4G03230, ABCG1, EOL2, AT4G15820, AT4G34215, AT5G05060, IAA13, AT5G02950, HMG1, RR12, AT5G19050, AT5G25260, PRK2A, HAF2, DFL1, AT3G45110, AT5G27860, HDA7, AT3G17190,
AT1G02040, ARI15, Tic22-III, TTN8, AFH14, SGR5, EXPA9, AT5G51520, AT2G36440, AT1G07485, PP2A-4, AT5G49050, AT2G20790, AT4G16008, COR15B, AT3G62010, AT3G18940, AT2G44530, AT2G34350, NAM, HB-3, AT4G12870, AGL77, AT4G10465, AT5G04090,
AT3G54240, UGE2, AT1G69140, CSLC04, TOM20-1, ZAT7, MIR413, AT1G72410, AT5G50230, FRO8, MURE, AT4G08110, AT2G38010, ICK1, AT3G22260, AT1G21010, MIR834, AT5G31962, AT1G65220, AT3G61720, AT3G05500, CDC48C, AT3G16800, AT4G16695, AT1G68650,
AT3G25510, AT2G24735, AT2G46040, AT5G64450, AT1G02080, AT1G64405, AT3G50337, AT2G20500, VPS9A, AT5G46450, ARP6, AT1G25370, AT2G42425, AT5G29029, AT2G11970, AT1G76630, AT2G28450, AT5G54830, AT5G45730, AT5G31092, AT2G28200, EMB2795, RHD4, HESO1, ELI3-2,
RLP21, SR1, AT1G01300, AT3G46070, GH9B7, AT3G28674, LBD14, TT7, AT2G46535, ACS7, AT3G14320, GGPS4, AT3G56310, AT4G40042, SBT1.3, AT3G50730, AT1G59550, AT5G24260, EFE, AT4G19750, AT3G59210, AT3G01790, TSM1, MPK17, AT1G13360,
AT3G25950, TUB3, AT1G24530, AT4G17410, PFC1, AT2G15320, LCR9, AT1G04680, BGLU40, AT5G28690, FDM5, AT4G19045, AT1G60240, AT1G57770, AT3G16510, PIN1, AT5G60800, GH9B1, AT2G40010, AtRZ-1c, AT3G22540, AT1G26710, AT5G14510, AT3G61680, AAE11,
RAPTOR2, DAR3, AT5G07380, RVE1, AT1G79620, AT2G42140, AT5G13070, CRCK2, AT5G19110, AT1G25500, AT5G28894, AT1G72390, AT5G66830, PYD4, AT4G09870, MIR172a, AT3G18360, AT2G27580, GLDP1, SWI3C, AT4G02030, AT1G04720, SWC2, DRH1, AT1G65090,
DPA4, AT5G13200, AT3G55420, ZIP8, VPS24.2, AT3G04545, AT5G43190, AT4G39865, AT1G19230, AT4G00990, AT5G47130, AT2G21895, AT5G18840, RSH4, AACT1, AT1G61280, AT5G44830, AT5G59690, AT5G25240, FH, AT2G24580, AT5G33436, AT5G29015, ACLB-1, PRA1.B1,
AT2G16385, AT5G44840, CRK1, AT5G08565, AT3G52210, XTH26, AT1G75160, CPL1, PHO1;H1, AT5G48900, UGT73B3, AT3G47630, AT5G62910, ARF10, SULA, AT1G31540, AT2G05290, AT1G03520, AT1G24148, AT4G27840, AT3G48770, AT5G35354, ABC4, AT5G28250, GATL3,
AT3G07290, AT5G02435, XI-I, SARK, AT4G07475, RGE1, GATA2, PCR11, AT1G50160, AT1G44160, AT3G45160, AT5G64880, AT5G25625, AT2G17580, FBD1, AT3G28370, AT5G55180, AT1G80970, SAC3C, AT3G02790, GG1, AT5G52940, AT3G59270, TIC55-II, AT5G03100,
AT3G58510, AT4G07936, AT2G14290, EMB2770, NUDT7, AT1G55380, AT5G14011, AT1G33265, AT1G21866, AT2G28660, CPL3, AT4G09810, ROPGEF10, AT4G02655, WAKL1, AT3G11420, LTP12, ABCB16, AT2G39360, ARFB1C, ATSPS4F, AT1G53860, FBA2, AT3G17261, AT4G04190,
GGT2, AT1G70590, GLE1, AT2G24395, KNU, AT4G26255, PRMT6, AT2G29520, AT3G28720, AT3G32040, TPR2, AT1G47400, AT5G28260, GPX8, AT3G22980, AT3G06390, AT4G07965, AT4G01328, LOX1, AT5G09290, AT5G58412, AT5G28280, AT5G22930, AT3G06545, AT3G22690,
AT2G21210, IAA9, AT5G18910, NAC3, AT3G23530, AT1G06630, AT5G60530, AT1G77010, ECS1, AT5G29022, AT2G29660, GPAT1, AT5G14880, MIR157d, RLP14, AT2G36895, AT1G80000, TOM20-4, HAC12, SGT1B, RCAR3, AT2G13431, AT3G21030, AT4G38020, AT4G32470,
RALF23, CYCA3;4, NFD6, CRK32, PP2A-1, AT4G15860, SOS2, AT1G11765, AT1G80630, AT3G17550, AT1G03540, AT5G54710, AT3G25725, AVA-P1, AT4G09530, AT3G55720, AT4G02870, AT4G30090, AT3G14530, PAL3, BGAL11, AT4G06557, NAC032, AT5G50060, AT2G38920,
ESL1, CYP706A3, TUB2, AT4G12115, HA2, AT1G02830, GC5, ATK3, AT2G22320, AT1G62680, AT5G50340, AT4G02170, AT3G49040, AT5G17530, AT4G03813, AT1G16550, PEX6, AT1G34030, AT4G29710, AT5G18360, AT2G43110, AT3G07910, AT3G54750, AT1G59970, AT3G14190,
AT3G42386, AT3G28412, PGSIP8, AT2G33620, AT3G42723, AT4G08375, AOR, AT2G17050, AT1G42470, AT2G41000, AT5G02210, KAN3, YLS9, AT5G24680, AT5G33382, AT4G17580, AT3G02430, HMGB3, PHOS34, AT2G16450, UBP21, AT3G10430, AT2G45020, LHT1, AT3G01380,
AT3G15870, AT5G49430, AT1G19396, AT1G08735, ALATS, AT2G16225, CHX27, 4CL8, AT2G22890, DES1, AT2G21810, ZF1, AT5G27430, TTL3, AT3G19035, AT5G48290, AT5G58410, AT2G05910, ENGase85B, AT3G13190, RTFL18, AT5G34841, AT2G02870, QC, SLAH1,
TAR2, AT4G16165, AT3G45910, AT1G47970, ILP1, AT5G52020, AT4G04972, MEE56, AT3G08810, AT5G23370, AT3G59590, AT3G14330, AGP4, AT3G21170, PLAT1, AT1G02270, OPR2, BLH11, AT3G29760, AT2G37700, AT4G33080, AT1G60460, AT5G62610, PDF1.2b, AT2G11235,
SDG29, FAR5, LTL1, AT3G05180, IPT4, AT5G61910, AT2G03490, RBR1, DWF4, UBP15, HB25, AT3G17160, AT3G32897, NRPA2, SBE2.1, AT1G57906, AT2G41060, AT2G35070, ATL43, AT5G06380, RHS13, NCED3, AT4G08136, AT3G45420, AT3G18362,
PUR2, DGK4, PIN4, AP4.3A, AT4G24780, BGLU6, AT3G07690, LEW3, AT2G03920, SMG7, PGL1, AT5G46640, AT2G32905, AT5G48740, AT5G42170, ATK1, AT2G26455, PROT1, AT3G29820, AT1G36800, AT3G28550, bZIP4, AT3G48760, AT1G61065, AT4G17350,
FBA1, SUC1, AT2G43880, DUF2, AT1G32930, AT4G06744, D-CDES, EMB2788, AT4G16720, AT4G06608, TUF, bZIP44, AT2G05294, AT1G36530, AT1G60420, AT1G43020, AT1G49260, AT2G03700, AT2G25070, CKL2, AT4G10690, AT4G13970, AT5G26618, CYP83B1, TET10,
PAP14, AK-HSDH II, HDG8, AT3G24150, NF-YA9, AT2G14280, AGL20, AT1G54650, FRD3, AT1G30814, UPL7, AT2G02640, AT5G04320, AT2G19970, AT3G21570, AT5G23680, SETH2, AT2G01755, AT1G55770, FZR2, ZIF1, GA2OX5, AT5G24316, SSE1, AT1G68350,
HEMG2, CHX18, AT5G39480, ETFALPHA, AT3G17580, AT1G47770, AT5G54920, AT1G74470, COR413IM1, AT2G47780, AT5G42360, AT2G32179, AT2G36170, BTI1, CYP708A1, ZFN3, IWS1, EMB2777, AT3G12420, GTG2, AT5G44290, AAC1, AT5G56190, VIN3, PSAH2,
RUS2, SDP6, AT1G48250, IAA2, AT5G37030, WRKY27, AT1G03515, CYP72A10, AT3G10680, AT2G40925, TPK4, AT1G26860, ISPD, AT5G35735, AT1G63140, MYB85, AT4G17760, AT4G26370, AT1G18740, EMB2785, AT3G12830, AT4G33810, AT5G09280, AT2G36410, YLS7,
AT2G02515, SEP3, TTN5, ASG2, AT2G03667, AT2G01372, AT1G68620, ATHSRP54A, AT4G39753, AT1G36070, CCX4, AT5G03970, AT1G17400, AT5G57070, AT1G76620, ZPR2, AT5G48510, AT1G03022, AT1G56700, AT5G11940, AT1G33500, AT1G27570, AT1G73470, AT2G21090, ALPHA-VPE,
FRUCT5, RXF26, AT1G37010, TEM1, MIR319c, AT5G31923, MIR162b, HUB2, AT1G14960, AT4G05587, AT1G28591, AT2G47250, CSD1, AT4G07583, NAC103, AT3G24715, AT5G41760, TFIIB, THH1, UBP1A, AT5G60820, AT1G76140, AT1G48010, WEE1, AT1G70550,
AT1G70450, AT2G02620, AT2G16380, AT3G08520, AT3G05155, AT1G80530, MIR418, AT1G06380, TBL33, NAR1, AT1G36936, AT1G07270, AT3G22060, AT4G05592, AT2G31018, AT3G59845, AT1G02460, PCNA1, AT4G06551, PERK3, RIC5, AT1G12211, TADA, AT3G47590, GFAT,
UBC1, AT2G45820, NDC1, dNK, AT1G04800, ATL15, AT3G09750, AT5G24620, SPL11, AT1G12020, SUB1, AT3G23090, HAP8, NRP1, AT1G31000, AT5G61170, AT3G57070, TBL37, AT5G50120, AT4G19180, AT1G64270, RALFL4, AT3G29755, AT2G30985, AT3G30122,
MIR417, AT3G25660, XYL4, AT5G42250, AT2G16890, AT5G24370, LOL1, AT4G23780, AT2G47680, AT2G46640, AT3G11405, AT2G24165, AT1G49900, AT5G24830, LOH2, AT3G04854, MAP70-3, AT3G58430, AT3G19870, AT3G30710, AT4G20200, AT3G49060, AT1G56345, MC6, AT3G42927,
PUCHI, AT4G15650, AT3G51400, AT3G44205, TT16, AT5G10070, AT3G50880, AT1G23980, AT4G32640, EXPA2, ABCG29, AT3G32475, AT1G68500, CRTISO, AT4G31320, AT2G39620, E2F1, AT5G12010, AT3G11230, AT3G55080, AT2G43870, ftsh10, PSB29, AT3G11830, MOT1,
SK19, LRL2, AT3G60670, AT1G47655, AT3G18777, AT1G50110, HMA1, AT3G63460, AT3G46345, AT1G73560, SUC5, AT2G28120, AT5G11900, CYP702A6, AT5G18550, SNC1, AT5G41470, LCR67, NOA1, GSTU6, AT3G07110, AT1G04480, AT1G63400, SCO2, CPD,
COL9, AT3G53440, AT4G33870, DHS, AT1G67540, ARI14, AT3G13930, AT1G68930, AT3G62790, AT1G60370, ASY1, TBL13, AT5G27770, AT2G01970, AT4G06488, ACA10, AT1G51840, AT5G02460, NAC105, AT4G07324, AT5G63290, AT5G40600, AT3G05990, AT1G02070, AT1G47480,
AT2G12340, CLPC1, NAC096, NAC090, AT5G07225, AT2G40270, AT1G54640, PSBX, CYP79C1, LFY, AT3G52630, ALA1, AT2G20625, AT1G22570, AT2G44040, AT1G15290, AT1G31050, AT3G56410, CCP2, AT4G07946, ATCHX7, AT5G22460, AGL46, AT3G50170, LBD31,
PRMT10, AT3G15110, AT3G29772, AT5G46940, SKS2, ZF3, ABCB2, AT4G08190, AT5G11010, AT3G13277, AT3G26770, AT5G19315, AT4G22640, AT3G54804, CASP, AT4G32790, CHX16, AT3G56390, ULT1, AT4G34220, AT2G40560, VHA-C3, AT1G17277, RAD51B, AT5G51010,
KAC1, GDU3, AT2G21630, AT5G44540, CSLD5, AT3G13070, AT1G06260, AT1G61650, AT2G19290, AT2G05025, FER2, AT2G33010, AT1G07210, OCT1, AT3G11740, AT3G58640, HIPP20, GPT1, PCK2, AT5G55010, AT2G25320, AT4G16660, AT2G44770, EXPA10, AT4G30660,
UMAMIT22, ABCD2, AT5G24710, AT3G42721, AT3G03430, AT3G43060, AT5G40720, AGD6, PID, AT4G24830, AT1G05270, AT4G25400, ATDUF1, AT1G48170, AT4G36197, AT3G44330, AT2G10320, AT2G05920, TPS2, CRK39, PC-MYB1, AT5G47260, GSL1, TED4, SSL4,
LUL2, DTX35, NAC036, AT1G68700, KIPK, AT2G11010, CYP705A13, CLL2, AT2G05750, AT3G43955, CALS5, MIR156d, CYP702A4P, AT1G50620, AT5G36090, AT5G04600, AT2G04480, CAND1, BGLU2, AT3G20730, AT4G32378, AT5G32002, AT5G39910, AT2G27160, GDI,
AT3G59340, AT4G37880, AT3G60540, AT5G66740, AT5G18370, AT4G30150, AT3G14540, AT1G27860, AT2G10965, KCS8, NAKR2, AT1G68905, AAPT1, AT2G41810, PIN5, HDG9, CRK2, LSF1, GLR3.4, AT1G09480, AT5G04840, LARP6b, EDA24, AT3G62380, AT4G01870,
AT2G34950, AT1G20750, MLO13, AT5G59100, AT3G28400, PIP5K3, AT4G13780, AT5G67340, AT2G19910, AT4G31430, AT2G20940, AT3G16650, AT2G17070, COPT1, VPS26B, AT5G25550, AT3G44093, AT1G10280, AT5G38940, AT4G39760, AT4G34065, MIR173, AT1G62080, AT4G25090, AT4G14819,
AT5G05130, AT3G32195, NAC052, XTH10, LAC5, AT3G12170, AGL79, AT1G65483, AT4G08145, MIR408, AT5G41030, GLU1, CSLD6, AT2G04740, RTFL1, AT3G30715, AT2G43137, NRPB8B, AT1G72010, RSR4, AT4G16180, SNG1, SVR7, AT1G70020, AT2G37050,
AT3G08000, AT1G31130, LCR, AT1G19110, AT4G38760, AT5G56400, AT4G37850, AT2G25730, AT5G07090, AT4G17990, IQD31, AT1G23660, AT5G05190, MC9, MAPKKK7, TOP1BETA, AT1G65180, AT5G63380, AT3G47000, AT3G32052, AT3G56740, AT5G64343, WRKY6, AT2G11600, AT3G18190,
AT2G44670, BRC1, AT5G65305, GRP23, AT5G65470, CPK17, TPR13, EXO70H3, LARP1c, BRG2, HSC70-1, PUB45, WAKL4, AT1G73110, AT4G37030, BGLU8, AT4G34880, AT5G01290, AT5G22580, ACS2, POLGAMMA2, AT5G37530, UCP2, AT4G38040, AT3G53235,
AT4G36180, TAT7, AT4G32800, RST1, AT1G63535, MAF3, AT5G13590, AT5G45170, AT1G14090, AT1G42450, AT4G02660, ARG1, AT5G11550, WAG2, AT1G02020, AT3G62735, AT2G11852, AT2G36210, AT1G29470, AT1G01930, AT4G32460, AT1G53040, AT3G51190, AT1G30720, ATMIN7,
AT1G70740, RNS1, SPIK, CYP96A1, CIPK2, ATSLY1, MIR163, PRA1.E, AT1G78230, AT2G26840, WOX2, AT1G30300, AT1G48660, AT1G61860, SDG21, AT5G20885, PUP7, AT5G08139, AAE1, AT1G15240, ETC1, CYCA1;1, AT3G18845, PUT4, AT4G14301,
GLY3, AT2G31215, TIC110, CRT1, AT4G12423, AT4G17310, AT3G27831, AT4G27100, AT3G53140, AT2G33170, RBCS1A, AT3G42474, AT3G17140, AT2G33730, THA2, AT1G77660, AT2G21420, AT4G36635, AT2G37650, AT3G28500, MIR160c, DFO, ZML1, AT4G06549, AT5G23330,
AT2G05715, AT3G33081, GID1C, AT5G59400, AT3G60800, emb1967, AT1G16310, SEP4, ATMAP65-6, AT3G52830, RHA1A, AT3G58660, AT2G29510, TOR1, UGT84A4, AT1G55750, FIP37, AT5G17960, OTC, TRFL6, AT3G52960, AT3G44215, AT3G22968, CCH, AT2G47630,
THO2, AT2G01554, PSBW, AT2G37035, PRA1.B3, AT1G75550, AT4G36945, AHP4, AT3G09310, AT3G45490, AT5G46720, AT1G10538, AT5G37790, AT3G26340, CTC1, TOM7-2, WAKL6, AT4G39690, AT1G08910, AT3G25400, AT5G44390, AT5G01420, AT2G29070, NSP5, AT4G08280,
SC35, AT5G66960, AT4G20920, AT3G25590, MIZ1, ZW18, AT3G03080, AT2G06090, ASN2, AT4G19050, AT4G24200, AT3G53668, AT4G39060, MTPB1, AT3G61700, AT3G43510, AT3G05675, CAD6, IPT7, FC2, AT2G17930, ERD1, AT2G31440, AT5G20840, UMAMIT10,
AT4G35690, ASE3, AT4G27510, AT1G59740, AT1G23640, AT5G09270, hemb2, AT1G71250, AT3G04840, AT3G07010, AT5G41310, AT1G29720, AT3G06070, AT5G28700, MGP2, scpl33, IMPA-7, AT3G14240, AT3G26430, AT2G47120, AT1G17960, AT3G30712, AGP13, UGT72E2, PP2-A8,
AT3G30740, CYP71A26, AT2G39280, AIG2L, AT2G29010, GGR, AT1G71300, CHX3, AT1G45230, ASA1, AT1G65820, AT3G10530, PPC4, EMB3137, HB28, AT5G38230, ENODL5, AT1G80500, AT5G47815, AT2G26135, AT1G15430, AT3G20340, AT5G59270, AT1G49830, AT1G47980,
AT5G50360, AT1G29715, CYP79A2, AT4G26630, WRI4, AT1G80120, AT1G31319, ARAC5, AT5G33252, AT3G44785, AT5G50315, AT4G34170, AT4G16810, AT5G35605, AT5G41900, PFI, AT4G36648, EMB2753, BCA3, ACS11, AT1G01970, AT4G23930, PERK5, AT1G22690, AT2G13460,
AT1G47300, AT5G08600, AT4G08868, AT5G17930, ALPHA-SNAP2, PLC9, AT2G39420, BZIP25, MEMB11, AT3G08890, AT1G30820, AT5G42825, AT1G03030, MIR164c, IPT8, AT5G25320, CEL5, AT3G15357, AT1G08220, CPK33, AT4G16770, FTSH11, AT1G07650, PBA1, DAR5,
AT4G39610, GLR2.3, BLH8, PYR6, AT1G45180, AT1G30760, EMB1873, AT1G74530, COBL1, AT1G75891, AT3G55780, GIP1, PTR2, AT2G23100, FAF4, BOP1, PUP15, AT2G43480, AT1G17680, AT1G72790, SHP1, AT2G28755, AT1G32520, AT4G21895, AT2G02780,
AT1G04230, HIPP25, AT4G10070, AT4G35120, AT2G38510, LBD41, AT1G68185, AT3G07700, DMS11, AT5G42680, ATSK12, AT1G42377, AT1G50380, BS1, MAN1, AT5G18140, AT2G39910, MEE3, CLC-C, EMB975, AT1G70790, AT1G15250, CP1, AT3G52240, AT5G55132,
AT1G60020, AT4G24977, AT5G59600, AT4G31350, AT4G14345, AT4G12270, KAC2, AT2G14200, AT1G17830, AT3G60238, AT2G25520, AT5G08180, AT1G31670, HRS1, AT5G02530, AT2G03250, AT3G11370, AT1G67660, AT4G00695, AT5G54067, GEM, PUT1, AT1G72760, AT2G31290, AT2G11690,
AT3G20510, GSTU27, AT5G47030, ATO, AT3G07620, AT1G24480, ABCG17, AT1G20735, AT5G52390, SWEET2, AT5G23900, AT1G60095, AT5G01700, AT2G36670, AT4G28690, AT5G07080, AT1G31875, AT2G38610, AT2G33205, WRKY54, RPS19, AT1G67890, CYCB3;1, AT3G20920, AT1G08900,
ASML2, AT5G19540, IDD7, AT2G13350, AT3G17720, AGO5, RR24, SHOC1, CSLB02, AT1G36185, LACS1, AT1G52750, AT2G28940, AT2G05700, ENODL13, AT3G10180, AT1G73390, AT2G39110, AT5G29890, AT5G38340, AT4G11790, Cand6, GT18, MLO1, PME31,
AT1G09157, CESA10, AT3G08680, HB17, AT1G29850, AT4G20790, MAP1C, AT3G32383, AT1G33813, COL4, HBT, AT1G08270, AT5G16235, AT1G78280, MYR1, AT4G23000, AT2G46780, AT4G06672, AT4G30020, AT2G28460, TCP10, AT4G10500, BGAL14, PP2-A13, ECA3,
AT3G26750, AT3G22555, AT4G14380, AT1G49460, AT1G07220, AT2G11040, NDT1, CBF4, AT5G37240, BAS, TRH1, FLR1, AT5G28880, PEP7, AT4G33770, AT3G47130, AT4G05635, AT5G01440, AT4G03505, AT2G06045, AT3G48515, EXT4, AT2G25605, M10, AT4G28088,
AT1G61390, AT5G27925, AT3G09450, AT3G19550, AT4G29310, PUB14, AT4G06538, AT3G09870, PAP24, AT2G34010, AT1G58265, UGT74F2, AT5G07140, AT2G10605, AT5G39895, AT4G17260, MIR167a, AT4G29090, AT1G34041, AT5G20820, AT5G43910, AT5G39533, GTE8, AMR1, AT5G43710,
STN7, AT3G57750, DGAT2, AT2G23945, AT3G09800, ABCB28, WAKL5, AT5G14330, YSL2, AT2G14370, LAP1, LDL2, AT3G06995, AT5G18220, ADC2, G6PD2, RBOH F, AT3G19690, AT2G19850, DAW1, AT1G11480, AT1G54870, AT2G13720, AT3G19530, AT5G05140,
AT3G53950, AT1G22030, AT1G74070, ETR2, SIK1, MEE20, AT5G16250, CPUORF47, AT5G27771, NF-YB4, AT5G66340, AT5G63280, AT5G34864, SCPL51, AT2G06390, AT5G51560, AT4G34419, ZIP5, AT3G02010, AT5G63220, BGLU36, AT5G25280, AT3G02560, LSH7, ERO1,
BGLU16, CYP716A1, AT5G39380, NF-YB13, AT2G17170, AT4G18540, MET1, AT3G45940, AGD7, DRB2, CRK38, CDC48, AT3G59330, AT1G78760, RHD3, AT5G26960, AT3G19615, AT5G04440, AT5G27603, PFK5, NCED2, AT5G25310, PAM68, STP2, PnsB2,
AT1G68220, PMT5, emb1441, AT2G21680, MMP, AT3G49550, BGLU31, AT4G29548, AT2G47740, AT4G26910, AT4G33780, AT1G77530, HSF3, AT5G24352, WRKY8, AT1G47530, AT5G39790, AT5G51340, GDI1, AT5G62340, BAG7, AT4G08970, AT5G36125, AT4G15740, ZFP3,
AT2G44340, ENT4, AT5G01950, AT5G44380, RFC2, GalAK, AUG4, AT1G03320, AT4G30825, AT1G16570, AT5G54520, AT3G30875, ARGAH2, AT5G21080, AT1G77880, AT2G36355, AT5G63700, AT5G09430, MYB46, AT2G31370, AT1G69250, AT2G09920, cpHsc70-1, AT1G20480, PLT2,
AT1G09575, PSBO1, AT2G41770, AT1G65985, AT2G46493, AT3G13223, HSFA6B, AT5G05710, AT1G68570, AT4G03630, AT1G12938, CIPK25, AT1G17410, PLC5, AT2G04865, BGAL17, AT2G11620, PUB29, NAC038, AT5G07600, AT2G44940, RABA5E, AT3G27250, CHR4, AT3G15010,
AT1G43910, OFP4, AT4G31340, AT5G47455, AT3G23840, AR192, CYP77B1, AT1G14730, AT5G04060, CPZ, ACO2, BBX9, AT4G40040, AT3G11800, AT1G03250, BBX26, AT5G27885, AT3G18282, EDA3, CB5-D, AT5G02660, AT4G00300, AT2G38480, iqd8, SUVH2,
CRU3, AT3G15070, AT1G15740, AT1G55790, AT5G67550, AT2G11150, AT5G18390, TRN1, AT1G53250, AT2G45460, AT3G01810, AT5G42320, HXK1, AT1G72810, AT5G14350, TRM4, PDLP8, AT2G03740, AT3G22937, AT3G32110, LAX2, AT3G50320, MIR168a, AT2G31860, AT2G44290,
AT3G30820, ROS4, PAB1, AT1G14345, AT2G45590, EML1, CIP1, AT5G43690, AT3G02060, AT5G54045, AT3G24093, AT5G56390, AT5G66520, AT1G64255, FRS9, AT2G23673, AT2G02570, AT3G57280, NSL1, AT4G33730, ATCS, AT3G27600, AT5G08390, UBC23, AT5G06220,
SUS5, AT4G12450, AT3G51410, AT4G15390, AT1G77910, CAX3, VHA-A1, BSL3, AT2G18590, AT1G35735, AT1G17150, ORP1C, AT2G37440, AT1G43230, COBL2, AT5G07330, AT2G29260, AT4G19380, AT3G08960, AT5G33253, AT2G32970, CYP81D8, AT3G42313, AT5G20700, BCAT3,
AT1G73460, AT4G09587, PUM6, AT1G67300, BBX31, AT3G51890, AT5G50890, PDC2, AT5G54200, RAD50, SETH5, AT2G30115, AT2G42760, AT1G26200, ACS4, AT5G56440, AT1G07520, AT3G15700, RL3, AT5G52050, AT5G01570, TOC120, AT2G01580, AT3G21790, AT1G68850,
AT2G32380, AT5G60370, AT3G57820, TIM23-1, AT2G34270, DWA1, CYP705A3, AT5G26100, AT2G42270, AT3G62725, AT5G64395, AT1G63240, AT1G01250, AT3G01490, AT2G22335, PSAD-1, AGF1, LAS1, AT5G35339, AT2G01800, AT1G63770, AT5G04170, AT1G20550, AT4G26190, LBD11,
FAR7, AT3G45965, AT3G07170, SYTC, SUS1, AT4G27210, AT3G29010, AT1G80380, AT1G67105, AT1G15800, AT1G79160, PUM22, AT1G77930, AT4G17565, AT2G20463, AT3G52330, BSK2, AT4G11385, EBS5, AT2G07420, AT5G30942, AT1G63855, BLH1, AT4G09710, KRP2,
AT3G28280, AT1G20720, AT5G14840, AT1G15540, ECT6, AT5G09711, AT1G53705, AT3G44610, AT5G47490, ABCG11, GA20OX1, AT1G67670, AT3G50140, CCD8, AT1G76570, sks15, AT5G41740, AT5G26280, AT4G30975, AT1G10350, AT5G22470, HCF136, YLS2, AT1G65170, LCR7,
AT1G29180, AT2G44970, ATCOAE, MUM2, AT5G41605, SIM, SBE2.2, AT3G01345, AT1G07380, AT3G60780, ZPR4, AT4G29960, AT5G07215, AT4G18220, AT1G67460, WRKY30, LpxA, CW14, AT1G15770, AT5G10460, AT1G32120, CKX2, AT4G24320, SBH1, AT4G29580,
AT4G39270, RH1, AT2G37975, CLPP6, AT5G19760, AT5G28535, AT4G14225, MTO2, AtRZ-1b, AT4G07947, AT1G54280, AT3G33530, AT1G55650, AT2G44070, AT1G59910, RLP43, GIF2, AT5G60250, AT5G25500, AT5G13770, AT3G11680, AT5G49110, TRFL9, AT3G25090, AT5G42610,
RABA1g, BCP1, AT1G76670, AT1G19900, AT1G21420, AT5G50000, AT3G57500, AT1G16860, AT1G65780, AT1G58110, SBT4.12, AT1G44191, AT5G34840, AT4G33625, AT4G05049, AT2G47090, AT5G54410, URH1, AT5G17910, MEE8, AT1G06470, AT1G68980, AT4G14970, CYCD3;1, AT3G55760,
SK 11, AT3G50790, SP1L3, CAX1, FUT4, AT5G66420, AT5G28210, C4H, AT1G10120, AT2G36600, PTAC17, IDH-V, AT5G49215, AT1G61093, AT5G27730, AT2G14600, CID4, AT3G60420, AT3G52527, GALK, mtACP2, AT5G39430, AT2G14760, KDR, AT1G31030,
AT2G16050, AT2G43340, HOL3, HB53, RBL5, MIR869, AT1G01450, AT2G40935, AT2G47360, CPN10, AT4G16150, CYP71B36, AT3G21937, MYB73, AT4G30450, AT3G56360, AT3G20395, AT1G60520, AT1G76380, AT3G44516, AT1G69660, TRX z, ACLB-2, AT5G27400, AT3G58410,
AT5G22270, AT3G02620, AT5G57170, RTFL10, AT2G16140, AT5G52800, AT3G03620, AT5G54240, AT3G32029, AT1G70100, CYP38, AT5G44950, NOL, AT1G15130, CAT4, FLS3, AT5G24820, AT2G04910, MPPBETA, LHCB2.3, RLF, AT5G04920, AT1G03010, SCRL18, OTP70,
SE, AT2G04300, AT1G18410, SGP2, AT4G32060, AT3G04760, AT1G36732, AT2G36580, MGH3, AT1G21780, PMDH1, WAVE2, AT4G17200, AT5G44630, PRP40C, AT1G69680, AT5G61550, bZIP42, AT3G20360, AT3G19920, AT2G05390, AT1G77750, AT3G18779, KNAT6, CYCA1;2,
AT1G74370, TEJ, AT1G34300, INDH, MCCB, AT3G25610, AT5G41190, AT5G20030, AT3G55870, AT1G28650, AT5G39995, AT3G24510, AT3G42420, AT5G49920, AT4G30350, AT4G31490, AT1G73750, AT2G35613, CALS1, YUC6, CYP81G1, AT4G01455, H2AXA, NAC6, AT4G27250,
AT1G71410, GOS12, PIRL1, RER1B, GCS1, SNZ, AT5G67430, MAM1, DD18, EXPA4, AT2G38070, CAM6, AT5G06590, AT3G62940, AT2G27930, AHA10, AT2G35615, AT5G53486, AT1G53800, AT4G10895, PKDM7D, TPD1, ALPHA DOX2, AT4G11521, AT5G10350,
AT1G79130, AT1G08035, IAA32, RANGAP1, WTF9, XBAT35, AT1G24388, AT2G21290, AT5G11970, SSP, AT5G52055, scpl41, UNE12, AT1G49750, AT3G28770, AT5G44255, AT5G52415, AT1G34575, HAT9, AT1G54240, AT1G75980, AT5G27850, AT3G06620, PYRD, AT2G19700,
AT5G47090, AT1G33760, AT3G51050, AT3G20530, AT1G22060, AT4G21705, TRX-M4, AT5G35698, AT2G24693, AT2G15260, AT3G12410, AT1G20740, EME1A, AT3G31365, AT4G27240, AT3G47030, AT1G07100, AT4G38480, EMB2820, PRS, B70, AT4G19130, AT1G61750, AT3G42837, OFP6,
RABH1a, AT1G30290, AT1G65485, AT5G28000, AT3G10130, ABCB1, AT3G01660, AT4G10360, AT5G28580, AT3G15960, AT5G54820, FRO1, AT1G36140, SFP1, AT1G02210, AT3G10720, AT4G06490, AT3G42590, AT4G04680, AT2G24250, AT3G21960, ERF110, AT1G28600, AT2G46455, AT1G05400,
NEDD1, AT5G52030, AT2G21430, AT1G61100, AT4G06594, AT3G22160, AT2G24320, AT2G05590, AT3G01160, LYM2, AT5G28970, AT5G63020, AT4G25330, AUR3, AT3G19200, AT1G10747, AT1G38140, MYB45, AT5G16170, AT2G46890, AT3G49725, AT5G56865, AT2G21990, AT5G39865, KAT2,
AT2G35040, AT3G59730, AT5G39920, AT4G36700, TOC75-I, AT1G07560, AT1G16000, GER2, NAC007, AT3G56277, AT2G07711, AT3G57850, ACS12, BCCP2, AT3G25290, AT5G16610, GA2OX6, AT1G77540, AT5G52810, UBC20, AT5G26805, AT5G02590, AT1G14040, PSEUDOSRKA, AT1G13610,
AT4G08039, URE, IRX3, AT5G19580, APA1, AT4G13760, AT5G07420, VPS41, NAC001, AT5G62280, AT4G13120, AT4G16162, AT1G30550, AT4G06636, AT1G47930, ATL3, HSFA8, MYB47, AT2G14070, AT1G03830, FKBP15-1, AT2G42180, AT5G09620, PHT1;1, SNOR95,
AT1G21738, AT3G43050, AT4G15960, AT3G07090, AT1G22580, MET18, AT3G17998, AT3G15550, PEX11C, AT2G12100, AT3G55300, DiT1, AT5G35130, AT1G20390, AT2G26380, AT5G15670, RUXF, AT4G15050, CHR38, AT5G06270, AT1G66553, ARI12, AT1G28570, AT1G48490, AT1G51270,
AT3G57010, AT4G38200, RAD9, NRPB9B, AT3G03070, ABCF5, AGP10, AT1G06840, MAPKKK15, KEA2, AT3G42256, AT4G37510, AT1G31274, PLC8, AT5G33410, AT3G52130, ATB' ALPHA, AT2G20280, AT4G25920, ECA2, AT1G04990, EMB1270, AT2G29654, AT4G38730, scpl25,
TPS03, AT3G19560, CAF2, PI-4KBETA1, AT3G07070, AT1G17270, AT3G49650, AT1G01660, AT5G05600, GATL5, RGL2, TOC75-III, AT5G43870, AT5G53750, IVD, DML3, AT1G30340, AT3G31051, AT5G35802, AT5G26749, AT1G80060, AT3G31023, AT5G40540, AT1G68552, AT1G67328,
MAP65-8, AT3G12977, AT5G55670, AT4G18000, AT1G52620, UBP6, MEE29, SRP3, AT3G63270, AT4G18335, AT5G48770, CYP72A8, PGL5, AT3G15350, AT4G21250, SCRL17, AT3G30281, AT1G73200, NUA, ATPI4K ALPHA, emb1211, EMB3101, AT3G09035, AT3G57380, VPS25,
AT1G32190, AT3G43990, AT5G49665, PIN7, CYB-1, AT1G51810, SPP, AT3G26922, CLE12, PORA, AT1G06500, TMAC2, UMAMIT35, AT2G40910, AT2G04100, AT4G14780, ABCG25, AT5G03880, AT4G16745, AT4G16900, AT5G55855, ATG18D, AT4G22740, AT1G77932, AT2G43860,
AT1G68340, AT4G30993, CYSC1, AT4G28703, AT1G19810, TAF4, AT2G23890, AT1G73710, AT5G37490, PPD1, EDA6, AT5G16660, AT1G54660, AT5G41280, TSD2, AMT2, AT4G08871, AT2G37435, AT1G44760, AT1G32700, AT1G65150, SAM1, AT3G07080, MIR402, EDA40,
AT1G77040, MIR171b, AT5G36160, AT4G24920, AT3G56370, GH3.17, CLE4, GLCAK, AT5G31804, AT1G35550, AT1G50330, SYTD, AT5G46160, AT5G06110, AT3G02890, AT1G22100, SUR1, UMAMIT7, AT3G19120, PEPKR2, LCB1, AT5G26630, AT5G22440, DAD2, RHS14,
TSK, SCPL19, AT1G21660, AT4G32290, AT2G04090, RABA6a, AT2G01023, UCH1, LAC11, AT1G67120, RR13, ERL1, AT3G30685, TIM17-2, AT2G34140, EXO84B, AT1G32780, BCDH BETA1, AT2G34910, AT5G04460, AT5G60000, AT1G01180, TGG2, CYP71B23, AT4G05497,
TT10, AT3G52350, CYP87A2, AT1G49350, AT3G49210, AT1G67430, AT4G28300, AT4G08038, AT4G34500, ARF17, GATA9, AT5G48370, VAP27-2, AT1G72490, TLP4, AT2G16000, AT5G17500, BIL4, AT3G45690, ERF14, STR18, AT5G58570, AT1G66235, AT5G10420, AT2G30320,
RER1, Pnsl5, AT1G07700, AT5G10110, ASP2, THO5, SWEET14, ALB1, STY46, ATSYTF, UMAMIT14, AT3G44060, AT5G25080, AT5G55830, LEA18, MUS81, AT5G39785, AT3G19320, AT5G36100, TIL2, AT2G36690, UGLYAH, HB5, AT3G10300, AT2G39410,
AT3G50990, AT2G31110, RGLG3, AT4G37080, AT5G67630, HB-12, BGAL10, AT1G79870, AT3G57062, MEE15, B73, AT2G41040, COX19-2, AT2G24592, AT5G37795, AT3G54800, WEB1, AT3G60510, AT5G20560, AT3G20460, AT5G18661, AT3G47660, AT1G26800, AT1G61360, AT2G39630,
AT2G41820, BAM2, SYCO ARATH, AT5G19810, AT3G19610, XPO1B, AT5G04960, AT1G56390, AT2G34238, AT1G63600, CYP71A16, PMS1, AT1G16500, BGLU18, AT5G02520, AT4G13790, NUDX23, AT5G65015, MCCA, AT2G05812, AT1G78310, AT5G24750, RUS3, AT2G41750, RBOHD,
XRCC2, SERPIN1, SDG16, PHE1, AT5G37120, AT4G38280, EBS, HB40, ARF6, AT3G14172, EXPA1, AT2G35200, AT5G21030, AT5G03445, AT2G23700, BIM1, AT1G32460, AT4G17180, PHB1, ATMAK3, MAF4, DREB1A, AT1G19020, OVA6, AT2G06973,
AT3G28640, AT3G24518, AT3G44955, AT1G72530, AT1G76870, NPR4, AT5G65650, AT5G55570, AT1G21525, AT2G12910, AT3G56160, FAC19, VPS35B, AT2G40050, AT4G37810, AT2G14570, SKL2, AT3G18800, OBP4, EME1B, AT1G36560, AT1G19380, AT3G57830, MYB102, AT3G02530,
AT5G40545, cPT8, AT5G45116, RALFL3, CDL1, AT3G43730, TWN2, BTS, MDP40, AT3G05270, AT1G76830, AT5G56850, AT4G16510, DL1C, AT5G02550, CDPK6, VLN4, NRPB12, PIP5K5, AT4G34760, AT5G41685, MDAR1, NRT2.6, AT5G10620, AT4G15775,
AT1G56120, PRMT11, AT5G31412, AT5G26670, BT5, AT5G27870, ABCC13, AT5G14850, DRP5A, ENODL12, AT1G75388, SHY2, BGLU19, AT3G24100, CKX1, AT2G07490, AT4G36105, GSTU3, AT3G14920, AT5G35200, AT2G01710, AT1G43770, AT4G27652, MPK3, ACS9,
BAM4, FRS11, AT5G13400, AT5G49000, UMAMIT17, AT5G16200, NAC062, AGL6, AT2G33350, AT3G01360, LEA, EML4, AT3G44710, IAMT1, SEC61 BETA, AT1G06340, AT2G01610, AT5G11810, AT5G22670, CYP79F1, CUTA, AT5G53110, AT2G33200, AT5G62200, AT1G65050,
AXL, AT2G27775, AT1G71015, RTE1, AT5G61400, AT3G32898, DREB19, TPPH, AT2G14843, AT1G13510, BOA, sks8, MES8, AT2G29270, AT3G28925, AT5G03380, AT2G21720, AT3G61113, AT3G13990, IQD25, WAKL3, CYCJ18, FAD3, AT4G26670, AT2G37960,
RHS18, AT2G19650, AT1G78930, AT1G70780, AT1G16800, AT3G10460, AT4G29000, AT3G55240, NOV, AT4G16442, AT5G56544, AT1G35120, AT5G47590, AT1G77855, IDD5, ABIL2, AT1G05205, AT3G10015, LCR38, AT3G25120, AT3G01690, AT4G00413, AT3G40640, AT1G63410, CYP89A5,
AT5G52180, DMC1, AT2G20618, RAV1, AT2G41233, GA20OX3, AT1G33530, AT3G47490, AT5G46630, AT2G05360, MLO5, AT5G03310, APD2, BBX18, AT2G11850, PIN6, AT5G26290, SDG2, AT5G27810, AT1G28040, AT3G44980, LPPepsilon1, AT3G61320, AT5G07790, PAP19,
LAF3, IDN2, MYB90, AT2G30780, AT3G47400, DOR, AT2G45920, AT2G12160, HK2, AT1G04780, CYCD3;2, AT3G11415, PMI1, ADT4, AT3G01820, AT1G21560, AT3G17850, AT3G21481, AT3G60850, TBL30, DOF2, GH9B13, ROP1, scpl10, AT5G55290

Transcription factor: SPL9 (AT2G42200)
